Organism: Homo sapiens
Source: Harmonizome dataset GO Molecular Function Annotations 2023
Set type: molecular function
Association: gene-molecular function associations from curated gene annotations
Measurement: association by literature curation

Genes (7):
AQP9, SLC28A1, SLC28A2, SLC28A3, SLC29A1, SLC29A2, SLC29A3

Gene list: pyrimidine nucleobase transmembrane transporter activity
Catalysis of the transfer of pyrimidine nucleobases, one of the two classes of nitrogen-containing ring compounds found in DNA and RNA, from one side of a membrane to the other. (Gene Ontology, GO_0005350)
Link: http://amigo.geneontology.org/amigo/term/GO:0005350
